Compounds and their targets, DGIdb
Organism: Homo sapiens

MAKALUVAMINE A: TOP2A (DTC)
UNGEREMINE: TOP2A (DTC)
DIAZIRINE: TOP2A (DTC)
BETULIN: TOP2A (DTC)
(+)-ELEUTHERIN: TOP2A (DTC)
REL-CARINATIN D: TOP2A (DTC)
28-THIOBETULINIC ACID: TOP2A (DTC)
KAEMPFERITRIN: TOP2A (DTC)
HURATOXIN: TOP2A (DTC)
DEMETHYLZEYLASTERONE: TOP2A (DTC)
FRANGULIN B: TOP2A (DTC)
TRICITRINOL B: TOP2A (DTC)
(+)-3-DEOXYTHYSANONE: TOP2A (DTC)
MAKALUVAMINE F: TOP2A (DTC)
(+)-7,9-DEOXYTHYSANONE: TOP2A (DTC)
14-[(N-TETRADECYLAMIDO)SUCCINYL]DOXORUBICIN: TOP2A (DTC)
(+)-VENTILOQUINONE L METHYL ETHER: TOP2A (DTC)
MAKALUVAMINE C TFA SALT: TOP2A (DTC)
MAKALUVAMINE E: TOP2A (DTC)
(+)-9-DEMETHOXYELEUTHERIN: TOP2A (DTC)
10-HYDROXYEVODIAMINE: TOP2A (DTC); TOP1 (DTC)
4-HYDROXYEVODIAMINE: TOP2A (DTC); TOP1 (DTC)
AMONAFIDE: TOP2A (DTC, TdgClinicalTrial); TOP2B (TdgClinicalTrial)
Salvicine: TOP2A (TTD)
Quinolones: TOP2A (TTD)
FLUOROQUINOLONE ANTIBIOTIC: TOP2A (TTD)
DOXORUBICIN-MAGNETIC TARGETED CARRIER COMPLEX: TOP2A (TTD)
DOXORUBICIN-HPMA CONJUGATE: TOP2A (TTD)
ANNAMYCIN LIPOSOMAL: TOP2A (TTD)
AjvW2: TOP2A (TTD)
Ciprofloxacin+dexamethasone: TOP2A (TTD)
NK-314: TOP2A (TTD)
TAS-103: TOP2A (TTD)
LUCANTHONE: TOP2A (TTD)
BERUBICIN: TOP2A (TTD)
Liposomal encapsulated doxorubicin (LED): TOP2A (TTD)
Dhaq diacetate: TOP2A (TTD)
CINOXACIN: TOP2A (TTD)
GPX-150D: TOP2A (TTD)
NEMORUBICIN: TOP2A (TTD)
